# regulation of low-density lipoprotein particle receptor catabolic process (GO:0032803)

Organism: Mus musculus
Source: miEAA, GO Annotations indirect mature

microRNAs (15):
mmu-miR-106a-5p, mmu-miR-149-5p, mmu-miR-17-5p, mmu-miR-19b-3p, mmu-miR-205-5p, mmu-miR-20b-5p, mmu-miR-24-3p, mmu-miR-3064-5p, mmu-miR-3085-3p, mmu-miR-3106-5p, mmu-miR-326-3p, mmu-miR-330-5p, mmu-miR-340-5p, mmu-miR-712-5p, mmu-miR-92a-3p
